# osteoblast fate commitment (GO:0002051)

Organism: Rattus norvegicus
Source: miEAA, GO Annotations indirect mature

microRNAs (1):
- rno-miR-503-5p
